# GPCRs Class A Rhodopsin-like

Organism: Mus musculus
Source: miEAA, miRPathDB WikiPathways mature

microRNAs (2):
- mmu-miR-1933-3p
- mmu-miR-339-3p
